Organism: Homo sapiens
Source: Harmonizome dataset GO Cellular Component Annotations 2023
Set type: cellular component
Association: gene-cellular component associations from curated gene annotations
Measurement: association by literature curation

Genes (63):
ADCY8, ADTRP, AKAP6, ASAH2, ATP2B4, BMPR1A, BMPR2, CAV1, CAV2, CAV3, CAVIN1, CAVIN2, CAVIN3, CAVIN4, CBL, CD320, CD36, CDH1, CDH13, CLN3, CORO1C, DYNLL1, EHD2, EMP2, F2R,
FLOT1, FLOT2, FXYD1, HCK, HDAC6, INSR, IRS1, JAK2, KCNA5, KCNMA1, KIF18A, LRP6, LRP8, LRRK2, MAPK1, MAPK3, MYL1, MYOF, NOS1AP, NOS3, PACSIN2, PLPP1, PLPP2, PLVAP, POPDC1,
PTCH1, PTGIS, RANGRF, SCARB1, SCN5A, SELE, SLC6A3, SMO, SMPD2, SORBS1, SRC, TFPI, TGFBR2

Gene set: caveola
A membrane raft that forms small pit, depression, or invagination that communicates with the outside of a cell and extends inward, indenting the cytoplasm and the cell membrane. Examples include any of the minute pits or incuppings of the cell membrane formed during pinocytosis. Such caveolae may be pinched off to form free vesicles within the cytoplasm. (Gene Ontology, GO_0005901)
Link: http://amigo.geneontology.org/amigo/term/GO:0005901
